HOXD9 (Homo sapiens): relations recorded in curated interaction databases

HOXD9 interacts with BARX1 (IntAct/BioGRID) [PMID 21988832]; ESR1 (BioGRID) [PMID 26487511]; ETV5 (IntAct/BioGRID) [PMID 21988832]; FCMR (IntAct/BioGRID) [PMID 20211142]; GORAB (IntAct/BioGRID) [PMID 21988832]; H4C1 (BioGRID) [PMID 30804502]; H4C11 (BioGRID) [PMID 30804502]; H4C12 (BioGRID) [PMID 30804502]; H4C13 (BioGRID) [PMID 30804502]; H4C14 (BioGRID) [PMID 30804502]; H4C15 (BioGRID) [PMID 30804502]; H4C16 (BioGRID) [PMID 30804502]; H4C2 (BioGRID) [PMID 30804502]; H4C3 (BioGRID) [PMID 30804502]; H4C4 (BioGRID) [PMID 30804502]; H4C5 (BioGRID) [PMID 30804502]; H4C6 (BioGRID) [PMID 30804502]; H4C8 (BioGRID) [PMID 30804502]; H4C9 (BioGRID) [PMID 30804502]; HMGB1 (BioGRID/HPRD) [PMID 8890171]; HOXC9 (IntAct/BioGRID) [PMID 20211142]; MEIS1 (BioGRID) [PMID 10523646]; PBX1 (BioGRID) [PMID 10523646]; PKNOX1 (HPRD) [PMID 9079695].